Neuron, Brain, Glioma
Mus musculus, CellMarker 2.0

Cell Ontology: CL:0000540
Papers: Multimodal single-cell analysis reveals distinct radioresistant stem-like and progenitor cell populations in murine glioma. Glia 2020 (PMID 32621641) | NF1 regulates mesenchymal glioblastoma plasticity and aggressiveness through the AP-1 transcription factor FOSL1. eLife 2021 (PMID 34399888)
Tissue: Brain
Condition: Glioma

Marker genes (9):
- Slc17a7 (solute carrier family 17 (sodium-dependent inorganic phosphate cotransporter), member 7): experiment (PMID 32621641)
- Slc1a2 (solute carrier family 1 (glial high affinity glutamate transporter), member 2): experiment (PMID 34399888)
- Gad1 (glutamate decarboxylase 1): experiment (PMID 32621641)
- Ncam1 (neural cell adhesion molecule 1): experiment (PMID 34399888)
- Map2 (microtubule-associated protein 2): experiment (PMID 34399888)
- Tubb3 (tubulin, beta 3 class III): experiment (PMID 34399888)
- Snap25 (synaptosomal-associated protein 25): experiment (PMID 32621641)
- Rbfox3 (RNA binding protein, fox-1 homolog (C. elegans) 3): experiment (PMID 34399888)
- Dcx (doublecortin): experiment (PMID 34399888)
